Organism: Mus musculus
Source: Enrichr library MGI Mammalian Phenotype 2017
Set type: genes associated with a phenotype

Genes (68):
- Egfl7 (EGF-like domain 7)
- Il11ra1 (interleukin 11 receptor subunit alpha 1)
- Fli1 (Fli1 proto-oncogene, ETS transcription factor)
- Tmod1 (tropomodulin 1)
- Lepr (leptin receptor)
- Poglut1 (protein O-glucosyltransferase 1)
- Flt1 (FMS-like tyrosine kinase 1)
- Hif1a (hypoxia inducible factor 1, alpha subunit)
- Zmiz1 (zinc finger, MIZ-type containing 1)
- Vegfa (vascular endothelial growth factor A)
- Mgat1 (mannoside acetylglucosaminyltransferase 1)
- Jag1 (jagged 1)
- Tsc2 (TSC complex subunit 2)
- Ldb1 (LIM domain binding 1)
- Fzd4 (frizzled class receptor 4)
- Fbxw7 (F-box and WD-40 domain protein 7)
- Map3k3 (mitogen-activated protein kinase kinase kinase 3)
- Eng (endoglin)
- Capn2 (calpain 2)
- Anxa2 (annexin A2)
- Psen1 (presenilin 1)
- Notch1 (notch 1)
- Runx2 (runt related transcription factor 2)
- Elp1 (elongator complex protein 1)
- Fn1 (fibronectin 1)
- Smad5 (SMAD family member 5)
- Dll4 (delta like canonical Notch ligand 4)
- Tbx20 (T-box 20)
- Ptk2 (PTK2 protein tyrosine kinase 2)
- Lemd3 (LEM domain containing 3)
- Atp2a2 (ATPase, Ca++ transporting, cardiac muscle, slow twitch 2)
- Mpi (mannose phosphate isomerase)
- Fgfrl1 (fibroblast growth factor receptor-like 1)
- Pik3ca (phosphatidylinositol-4,5-bisphosphate 3-kinase catalytic subunit alpha)
- Epha2 (Eph receptor A2)
- Wdr83 (WD repeat domain containing 83)
- Senp1 (SUMO1/sentrin specific peptidase 1)
- Aggf1 (angiogenic factor with G patch and FHA domains 1)
- Flt4 (FMS-like tyrosine kinase 4)
- Crebbp (CREB binding protein)
- Cdh5 (cadherin 5)
- Nrp1 (neuropilin 1)
- Acvrl1 (activin A receptor, type II-like 1)
- Ptprj (protein tyrosine phosphatase receptor type J)
- Cul7 (cullin 7)
- Mir126a (microRNA 126a)
- Mapk7 (mitogen-activated protein kinase 7)
- Disp1 (dispatched RND transporter family member 1)
- Etv2 (ets variant 2)
- Arid1a (AT-rich interaction domain 1A)
- Robo4 (roundabout guidance receptor 4)
- Rasip1 (Ras interacting protein 1)
- Flvcr1 (feline leukemia virus subgroup C cellular receptor 1)
- Rhob (ras homolog family member B)
- Bmp10 (bone morphogenetic protein 10)
- Ankrd17 (ankyrin repeat domain 17)
- Pcnt (pericentrin (kendrin))
- Myc (Myc proto-oncogene, bHLH transcription factor)
- Ncoa6 (nuclear receptor coactivator 6)
- Angpt1 (angiopoietin 1)
- Aldh1a2 (aldehyde dehydrogenase family 1, subfamily A2)
- Map3k7 (mitogen-activated protein kinase kinase kinase 7)
- Kdr (kinase insert domain protein receptor)
- Dmp1 (dentin matrix protein 1)
- Erg (ETS transcription factor)
- Rapgef2 (Rap guanine nucleotide exchange factor (GEF) 2)
- Tbx6 (T-box 6)
- Med23 (mediator complex subunit 23)

Set: MP:0000259 abnormal vascular development
